Organism: Mus musculus
Source: Gene Ontology annotations
Aspect: biological process
Evidence codes: IDA direct assay; IEA electronic annotation; IMP mutant phenotype; ISO sequence orthology; ISS sequence or structural similarity; NAS non-traceable author statement

Genes annotated directly (6):
- 2610042L04Rik (RIKEN cDNA 2610042L04 gene): acts upstream of or within, IDA PMID:23986251; IMP PMID:23986251
- Agrn (agrin): acts upstream of or within, IDA PMID:24753587
- Mef2c (myocyte enhancer factor 2C): involved in, IMP PMID:18599437; IMP PMID:18599438; IMP (occurs in CA1 field of hippocampus) PMID:22496871
- Reln (reelin): involved in, NAS PMID:28887403
- Stx1b (syntaxin 1B): involved in, ISS
- Sybu (syntabulin (syntaxin-interacting)): involved in, ISO; IEA

Complexes and other annotated entities (1):
- Reelin complex: involved in, NAS PMID:28887403

GO term: regulation of synaptic activity
Any process that modulates the frequency, rate or extent of synaptic activity, the controlled release of neurotransmitters into the synaptic cleft and their subsequent detection by a postsynaptic cell.
Identifier: GO:0060025
Parent terms: is a modulation of chemical synaptic transmission; part of regulation of synapse structure or activity
